# negative regulation of eosinophil migration

Organism: Mus musculus
Source: Gene Ontology annotations
Aspect: biological process
Evidence codes: ISO sequence orthology

Any process that stops, prevents or reduces the frequency, rate or extent of eosinophil migration.

Genes annotated directly (1):
- Cd300a (CD300A molecule): involved in, ISO

Further genes annotated to more specific terms (1):
- Ptger4 (prostaglandin E receptor 4 (subtype EP4))

Identifier: GO:2000417
Parent terms: is a negative regulation of leukocyte migration; is a regulation of eosinophil migration
Regulates: negatively regulates eosinophil migration
Child terms with annotated genes: negative regulation of eosinophil extravasation (1)
